# dauer lifespan extended

Organism: Caenorhabditis elegans
Source: WormBase phenotype annotations

The life span of dauer-staged animals is longer than that observed in control dauer animals.

Genes whose perturbation gives this phenotype (621):
- Y46G5A.14: (RNAi) WBPaper00041478
- trim-21: (RNAi) WBPaper00041478
- ctl-1: (allele) WBPaper00041478; (RNAi) WBPaper00041478
- algn-14: (RNAi) WBPaper00041478
- F08H9.11: (RNAi) WBPaper00041478
- wdr-62: (RNAi) WBPaper00041478
- fut-2: (RNAi) WBPaper00041478
- clec-66: (RNAi) WBPaper00041478
- prdx-3: (RNAi) WBPaper00041478
- gst-38: (RNAi) WBPaper00041478
- soap-1: (RNAi) WBPaper00041478
- gur-4: (RNAi) WBPaper00041478
- F15E6.5: (RNAi) WBPaper00041478
- his-8 (Histone H2B 2): (RNAi) WBPaper00041478
- Y59C2A.3: (RNAi) WBPaper00041478
- srd-30: (RNAi) WBPaper00041478
- fbxb-38: (RNAi) WBPaper00041478
- nmrk-1: (RNAi) WBPaper00041478
- fbxb-77: (RNAi) WBPaper00041478
- sru-30: (RNAi) WBPaper00041478
- R03C1.1: (RNAi) WBPaper00041478
- mrps-33: (RNAi) WBPaper00041478
- B0507.2: (RNAi) WBPaper00041478
- lin-3: (RNAi) WBPaper00041478
- srh-35: (RNAi) WBPaper00041478
- chil-24: (RNAi) WBPaper00041478
- lat-2: (RNAi) WBPaper00041478
- bop-1: (RNAi) WBPaper00041478
- ZC239.6 (BTB domain-containing protein): (RNAi) WBPaper00041478
- T11G6.2: (RNAi) WBPaper00041478
- his-44: (RNAi) WBPaper00041478
- ctl-3: (allele) WBPaper00041478
- C54F6.18: (RNAi) WBPaper00041478
- C46F11.4 (RNA helicase): (RNAi) WBPaper00041478
- F13A2.4: (RNAi) WBPaper00041478
- amx-1: (RNAi) WBPaper00041478
- T07F8.4 (ELM2 domain-containing protein): (RNAi) WBPaper00041478
- zak-1: (RNAi) WBPaper00041478
- glr-5: (RNAi) WBPaper00041478
- C50F4.4: (RNAi) WBPaper00041478
- moa-2: (RNAi) WBPaper00041478
- Y116A8C.49: (RNAi) WBPaper00041478
- F22E5.8: (RNAi) WBPaper00041478
- Y6B3B.1: (RNAi) WBPaper00041478
- srw-124 (G-protein coupled receptors family 1 profile domain-containing protein): (RNAi) WBPaper00041478
- lem-2: (RNAi) WBPaper00041478
- clec-137: (RNAi) WBPaper00041478
- pigw-1 (Phosphatidylinositol-glycan biosynthesis class W protein): (RNAi) WBPaper00041478
- clec-57: (RNAi) WBPaper00041478
- sna-1: (RNAi) WBPaper00041478
- F16B4.7: (RNAi) WBPaper00041478
- haao-1: (RNAi) WBPaper00041478
- F28B4.1 (Ovule protein): (RNAi) WBPaper00041478
- F21D5.6: (RNAi) WBPaper00041478
- F22E5.13: (RNAi) WBPaper00041478
- lfor-2 (ncRNA): (RNAi) WBPaper00041478
- atp-3: (RNAi) WBPaper00041478
- che-14 (SSD domain-containing protein): (RNAi) WBPaper00041478
- Y106G6E.4: (RNAi) WBPaper00041478
- vhl-1: (RNAi) WBPaper00041478
- srh-240: (RNAi) WBPaper00041478
- jip-1: (RNAi) WBPaper00041478
- F45F2.10 (ANK_REP_REGION domain-containing protein): (RNAi) WBPaper00041478
- F36H5.12: (RNAi) WBPaper00041478
- ZK1055.4: (RNAi) WBPaper00041478
- ZK84.4: (RNAi) WBPaper00041478
- F41C3.11: (RNAi) WBPaper00041478
- ace-4: (RNAi) WBPaper00041478
- F52E1.5: (RNAi) WBPaper00041478
- F40G12.14: (RNAi) WBPaper00041478
- his-21: (RNAi) WBPaper00041478
- cul-4: (RNAi) WBPaper00041478
- srsx-39: (RNAi) WBPaper00041478
- ZC190.10: (RNAi) WBPaper00041478
- athp-2: (RNAi) WBPaper00041478
- str-209: (RNAi) WBPaper00041478
- F58F6.6: (RNAi) WBPaper00041478
- ttr-47: (RNAi) WBPaper00041478
- gpap-1: (RNAi) WBPaper00041478
- C28A5.1: (RNAi) WBPaper00041478
- F35H10.10: (RNAi) WBPaper00041478
- C06G3.3: (RNAi) WBPaper00041478
- snf-5: (RNAi) WBPaper00041478
- glna-1: (RNAi) WBPaper00041478
- ZC239.3: (RNAi) WBPaper00041478
- ZK1248.17: (RNAi) WBPaper00041478
- clik-1 (Calponin-like protein OV9M): (RNAi) WBPaper00041478
- hrg-14: (RNAi) WBPaper00041478
- T05B9.1: (RNAi) WBPaper00041478
- E04F6.8: (RNAi) WBPaper00041478
- F10G2.2 (DUF19 domain-containing protein): (RNAi) WBPaper00041478
- F49F1.5: (RNAi) WBPaper00041478
- AH10.4: (RNAi) WBPaper00041478
- srd-67: (RNAi) WBPaper00041478
- ttr-51: (RNAi) WBPaper00041478
- srh-201: (RNAi) WBPaper00041478
- K05F1.9: (RNAi) WBPaper00041478
- let-70: (RNAi) WBPaper00041478
- C36A4.4: (RNAi) WBPaper00041478
- T10D4.6: (RNAi) WBPaper00041478
- E02C12.10: (RNAi) WBPaper00041478
- acs-11: (RNAi) WBPaper00041478
- pnp-1: (RNAi) WBPaper00041478
- srh-71: (RNAi) WBPaper00041478
- toe-1: (RNAi) WBPaper00041478
- C55A1.4: (RNAi) WBPaper00041478
- T02G5.14: (RNAi) WBPaper00041478
- icln-1: (RNAi) WBPaper00041478
- pold-2: (RNAi) WBPaper00041478
- M88.3: (RNAi) WBPaper00041478
- Y43D4A.3: (RNAi) WBPaper00041478
- T01B7.13: (RNAi) WBPaper00041478
- B0222.10: (RNAi) WBPaper00041478
- F10D2.10: (RNAi) WBPaper00041478
- srw-143 (G-protein coupled receptors family 1 profile domain-containing protein): (RNAi) WBPaper00041478
- scc-1: (RNAi) WBPaper00041478
- nssp-44: (RNAi) WBPaper00041478
- srx-56: (RNAi) WBPaper00041478
- set-2: (RNAi) WBPaper00041478
- H06I04.8: (RNAi) WBPaper00041478
- semi-1: (RNAi) WBPaper00041478
- R10E9.3: (RNAi) WBPaper00041478
- C55A1.7 (DUF148 domain-containing protein): (RNAi) WBPaper00041478
- sup-9: (RNAi) WBPaper00041478
- arrd-8: (RNAi) WBPaper00041478
- grd-3: (RNAi) WBPaper00041478
- Y43D4A.4: (RNAi) WBPaper00041478
- magu-2: (RNAi) WBPaper00041478
- K07E1.1: (RNAi) WBPaper00041478
- rpb-11: (RNAi) WBPaper00041478
- R148.4: (RNAi) WBPaper00041478
- W02F12.2: (RNAi) WBPaper00041478
- oac-50: (RNAi) WBPaper00041478
- W05H5.2: (RNAi) WBPaper00041478
- str-187: (RNAi) WBPaper00041478
- mtl-1: (RNAi) WBPaper00041478
- T09F5.20: (RNAi) WBPaper00041478
- srh-277: (RNAi) WBPaper00041478
- fbxa-3: (RNAi) WBPaper00041478
- anr-39: (RNAi) WBPaper00041478
- str-233: (RNAi) WBPaper00041478
- F59E11.6: (RNAi) WBPaper00041478
- his-15: (RNAi) WBPaper00041478
- F25B5.5: (RNAi) WBPaper00041478
- F15D4.4: (RNAi) WBPaper00041478
- coq-3: (RNAi) WBPaper00041478
- sri-73: (RNAi) WBPaper00041478
- mcd-1: (RNAi) WBPaper00041478
- F42G2.2: (RNAi) WBPaper00041478
- ZK1307.2: (RNAi) WBPaper00041478
- dmsr-5: (RNAi) WBPaper00041478
- nkcc-1: (RNAi) WBPaper00041478
- csr-1: (RNAi) WBPaper00041478
- F56D2.8: (RNAi) WBPaper00041478
- str-6: (RNAi) WBPaper00041478
- Y53F4B.36 (Wsv310-like protein): (RNAi) WBPaper00041478
- glrx-21: (RNAi) WBPaper00041478
- dct-6: (RNAi) WBPaper00041478
- F27E5.3: (RNAi) WBPaper00041478
- K04A8.t3: (RNAi) WBPaper00041478
- ifb-1: (RNAi) WBPaper00041478
- C49C8.2 (TMhelix containing protein): (RNAi) WBPaper00041478
- F19F10.1: (RNAi) WBPaper00041478
- spp-19: (RNAi) WBPaper00041478
- gar-2 (G-protein coupled receptors family 1 profile domain-containing protein;Muscarinic acetylcholine receptor gar-2): (RNAi) WBPaper00041478
- Y38E10A.33: (RNAi) WBPaper00041478
- str-5: (RNAi) WBPaper00041478
- grd-13 (GRounDhog (hedgehog-like family)): (RNAi) WBPaper00041478
- gpa-10: (RNAi) WBPaper00041478
- F07C3.9: (RNAi) WBPaper00041478
- xbx-5: (RNAi) WBPaper00041478
- ttc-17: (RNAi) WBPaper00041478
- col-110: (RNAi) WBPaper00041478
- F40H3.1: (RNAi) WBPaper00041478
- droe-8: (RNAi) WBPaper00041478
- nhr-149: (RNAi) WBPaper00041478
- arp-1: (RNAi) WBPaper00041478
- T09B4.4: (RNAi) WBPaper00041478
- F29B9.7: (RNAi) WBPaper00041478
- atgl-1: (RNAi) WBPaper00032396; (RNAi) WBPaper00041478
- elt-1: (RNAi) WBPaper00041478
- C33C12.12: (RNAi) WBPaper00041478
- clec-140: (RNAi) WBPaper00041478
- F54D10.9: (RNAi) WBPaper00041478
- ptc-3: (RNAi) WBPaper00041478
- lfor-1: (RNAi) WBPaper00041478
- cyp-23A1 (CYtochrome P450 family): (RNAi) WBPaper00041478
- srz-70: (RNAi) WBPaper00041478
- his-1: (RNAi) WBPaper00041478
- wago-5: (RNAi) WBPaper00041478
- H06I04.9: (RNAi) WBPaper00041478
- srh-248: (RNAi) WBPaper00041478
- symk-1: (RNAi) WBPaper00041478
- trpl-2: (RNAi) WBPaper00041478
- F34D10.9: (RNAi) WBPaper00041478
- ZK180.5: (RNAi) WBPaper00041478
- str-12: (RNAi) WBPaper00041478
- F10E7.11: (RNAi) WBPaper00041478
- ckb-1: (RNAi) WBPaper00041478
- cyc-1: (RNAi) WBPaper00041478
- gcy-15: (RNAi) WBPaper00041478
- cec-3: (RNAi) WBPaper00041478
- hlh-34 (Helix-loop-helix 34): (RNAi) WBPaper00041478
- msp-3: (RNAi) WBPaper00041478
- unc-79 (Uncoordinated protein 79): (RNAi) WBPaper00041478
- pals-31: (RNAi) WBPaper00041478
- M110.3: (RNAi) WBPaper00041478
- dmsr-10: (RNAi) WBPaper00041478
- nduv-2: (RNAi) WBPaper00041478
- era-1: (RNAi) WBPaper00041478
- Y38E10A.24: (RNAi) WBPaper00041478
- clec-55: (RNAi) WBPaper00041478
- lmd-5: (RNAi) WBPaper00041478
- ptp-5.1: (RNAi) WBPaper00041478
- C06C6.12: (RNAi) WBPaper00041478
- npr-31: (RNAi) WBPaper00041478
- phyh-1 (phytanoyl-CoA dioxygenase): (RNAi) WBPaper00041478
- C48B4.7: (RNAi) WBPaper00041478
- fbxa-99: (RNAi) WBPaper00041478
- F35D11.4: (RNAi) WBPaper00041478
- trcs-2: (RNAi) WBPaper00041478
- T09A12.1: (RNAi) WBPaper00041478
- F56A11.5 (MOSC domain-containing protein): (RNAi) WBPaper00041478
- gldi-5: (RNAi) WBPaper00041478
- Y54G11A.22: (allele) WBPaper00041478
- W03A5.1: (RNAi) WBPaper00041478
- W03G1.11: (RNAi) WBPaper00041478
- srsx-38: (RNAi) WBPaper00041478
- praf-3 (PRA1 family protein): (RNAi) WBPaper00041478
- pqe-1: (RNAi) WBPaper00041478
- T23F4.2: (RNAi) WBPaper00041478
- mpdu-1: (RNAi) WBPaper00041478
- hse-5: (RNAi) WBPaper00041478
- R02D5.7: (RNAi) WBPaper00041478
- B0507.6: (RNAi) WBPaper00041478
- his-50: (RNAi) WBPaper00041478
- snb-6 (V-SNARE coiled-coil homology domain-containing protein): (RNAi) WBPaper00041478
- unc-33 (Amidohydrolase-related domain-containing protein;Protein unc-33): (RNAi) WBPaper00041478
- K12H6.9: (RNAi) WBPaper00041478
- tag-151: (RNAi) WBPaper00041478
- pkg-2 (Protein kinase domain-containing protein;cGMP-dependent protein kinase): (RNAi) WBPaper00041478
- picc-1: (RNAi) WBPaper00041478
- gbas-1: (RNAi) WBPaper00041478
- Y54E2A.4: (RNAi) WBPaper00041478
- smc-6: (RNAi) WBPaper00041478
- dli-1: (RNAi) WBPaper00041478
- F36D4.6: (RNAi) WBPaper00041478
- Y87G2A.1: (RNAi) WBPaper00041478
- F59E11.7: (RNAi) WBPaper00041478
- ugt-20: (RNAi) WBPaper00041478
- mec-1: (RNAi) WBPaper00041478
- ZK809.1: (RNAi) WBPaper00041478
- C28A5.2: (RNAi) WBPaper00041478
- his-51: (RNAi) WBPaper00041478
- C09F5.1: (RNAi) WBPaper00041478
- nuo-1: (RNAi) WBPaper00041478
- F22E5.7: (RNAi) WBPaper00041478
- tam-1: (RNAi) WBPaper00041478
- F21C10.19: (RNAi) WBPaper00041478
- mnp-1: (RNAi) WBPaper00041478
- W04A8.4: (RNAi) WBPaper00041478
- cku-80: (RNAi) WBPaper00041478
- str-108: (RNAi) WBPaper00041478
- his-20: (RNAi) WBPaper00041478
- F53F4.25: (RNAi) WBPaper00041478
- bcmo-2: (RNAi) WBPaper00041478
- K02C4.7: (RNAi) WBPaper00041478
- cks-1: (RNAi) WBPaper00041478
- ilys-6: (RNAi) WBPaper00041478
- B0238.9: (RNAi) WBPaper00041478
- otpl-5: (RNAi) WBPaper00041478
- nemp-1: (RNAi) WBPaper00041478
- nhr-148: (RNAi) WBPaper00041478
- srx-36: (RNAi) WBPaper00041478
- M02H5.8: (RNAi) WBPaper00041478
- Y24F12A.1: (RNAi) WBPaper00041478
- fbxa-88: (RNAi) WBPaper00041478
- ufl-1: (RNAi) WBPaper00041478
- set-15: (RNAi) WBPaper00041478
- snpc-3.4: (RNAi) WBPaper00041478
- cct-8: (RNAi) WBPaper00041478
- epg-5: (RNAi) WBPaper00041478
- Y54G2A.36: (RNAi) WBPaper00041478
- kcc-3: (RNAi) WBPaper00041478
- lgc-54: (RNAi) WBPaper00041478
- srt-73: (RNAi) WBPaper00041478
- R07E5.5: (RNAi) WBPaper00041478
- rrn-4.16: (RNAi) WBPaper00041478
- ttll-4 (Tubulin polyglutamylase ttll-4): (RNAi) WBPaper00041478
- mex-1: (RNAi) WBPaper00041478
- zmp-2: (RNAi) WBPaper00041478
- F10G7.5: (RNAi) WBPaper00041478
- F13D12.8: (RNAi) WBPaper00041478
- ZK1127.4: (RNAi) WBPaper00041478
- math-14 (MATH domain-containing protein): (RNAi) WBPaper00041478
- fbxb-26: (RNAi) WBPaper00041478
- F55F10.1: (RNAi) WBPaper00041478
- his-5: (RNAi) WBPaper00041478
- arl-3: (RNAi) WBPaper00041478
- F43E2.1 (Poly(A) RNA polymerase mitochondrial-like central palm domain-containing protein): (RNAi) WBPaper00041478
- Y39G8C.2 (Protein kinase domain-containing protein): (RNAi) WBPaper00041478
- T26E4.2: (RNAi) WBPaper00041478
- T27E4.10: (RNAi) WBPaper00041478
- F26E4.14: (RNAi) WBPaper00041478
- men-1: (RNAi) WBPaper00041478
- cyp-25A3: (RNAi) WBPaper00041478
- C30G12.2: (RNAi) WBPaper00041478
- F10G8.9: (RNAi) WBPaper00041478
- C08F11.116: (RNAi) WBPaper00041478
- gtnt-31: (RNAi) WBPaper00041478
- F14F9.2 (Secreted phosphoprotein 1): (RNAi) WBPaper00041478
- ttr-46: (RNAi) WBPaper00041478
- msp-152: (RNAi) WBPaper00041478
- srh-195: (RNAi) WBPaper00041478
- tbce-1: (RNAi) WBPaper00041478
- ctbp-1 (C-terminal-binding protein 1): (RNAi) WBPaper00041478
- his-11: (RNAi) WBPaper00041478
- mdh-1: (RNAi) WBPaper00041478
- T27E4.12: (RNAi) WBPaper00041478
- pugs-2: (RNAi) WBPaper00041478
- unc-85: (RNAi) WBPaper00041478
- atp-5: (RNAi) WBPaper00041478
- ocr-4: (RNAi) WBPaper00041478
- his-4: (RNAi) WBPaper00041478
- C50F4.12: (RNAi) WBPaper00041478
- paic-1: (RNAi) WBPaper00041478
- frpr-18 (FMRFamide peptide receptor frpr-18): (RNAi) WBPaper00041478
- mir-356.1: (RNAi) WBPaper00041478
- srh-34: (RNAi) WBPaper00041478
- Y55H10A.2: (RNAi) WBPaper00041478
- svh-1: (RNAi) WBPaper00041478
- gcy-21 (Receptor-type guanylate cyclase gcy-21): (RNAi) WBPaper00041478
- JC8.7: (RNAi) WBPaper00041478
- ace-3: (RNAi) WBPaper00041478
- hlh-12: (RNAi) WBPaper00041478
- let-721: (RNAi) WBPaper00041478
- his-52: (RNAi) WBPaper00041478
- sknr-1: (RNAi) WBPaper00041478
- F33H12.1: (RNAi) WBPaper00041478
- T06D8.10: (RNAi) WBPaper00041478
- R74.2: (RNAi) WBPaper00041478
- F16C3.2: (RNAi) WBPaper00041478
- rhgf-2: (RNAi) WBPaper00041478
- T27E4.11: (RNAi) WBPaper00041478
- T01C4.8: (RNAi) WBPaper00041478
- F58A6.1 (Delta(3,5)-Delta(2,4)-dienoyl-CoA isomerase, mitochondrial): (RNAi) WBPaper00041478
- zer-1: (RNAi) WBPaper00041478
- Y62E10A.13: (RNAi) WBPaper00041478
- ins-17: (RNAi) WBPaper00041478
- C17A2.7: (RNAi) WBPaper00041478
- Y54G11A.24: (allele) WBPaper00041478
- sup-39: (RNAi) WBPaper00041478
- hgap-2: (RNAi) WBPaper00041478
- gtnt-9: (RNAi) WBPaper00041478
- W06B4.2: (RNAi) WBPaper00041478
- ZK546.5: (RNAi) WBPaper00041478
- T21B4.15: (RNAi) WBPaper00041478
- fbxc-44: (RNAi) WBPaper00041478
- Y53F4B.20: (RNAi) WBPaper00041478
- math-48: (RNAi) WBPaper00041478
- F41C3.7: (RNAi) WBPaper00041478
- R10E4.11: (RNAi) WBPaper00041478
- pph-2: (RNAi) WBPaper00041478
- mes-6: (RNAi) WBPaper00041478
- bus-4: (RNAi) WBPaper00041478
- twk-34 (Potassium channel domain-containing protein): (RNAi) WBPaper00041478
- srbc-7: (RNAi) WBPaper00041478
- C49C8.8: (RNAi) WBPaper00041478
- gst-28: (RNAi) WBPaper00041478
- ZC190.7: (RNAi) WBPaper00041478
- Y59C2A.1 (Peptidase M14 domain-containing protein): (RNAi) WBPaper00041478
- W02F12.4: (RNAi) WBPaper00041478
- C18H7.4: (RNAi) WBPaper00041478
- C09F9.1: (RNAi) WBPaper00041478
- fbxb-105: (RNAi) WBPaper00041478
- sdz-18: (RNAi) WBPaper00041478
- K08C9.1: (RNAi) WBPaper00041478
- F54D10.4: (RNAi) WBPaper00041478
- K11C4.1: (RNAi) WBPaper00041478
- him-18: (RNAi) WBPaper00041478
- F48G7.9: (RNAi) WBPaper00041478
- K09E4.4: (RNAi) WBPaper00041478
- srd-11: (RNAi) WBPaper00041478
- clk-1: (RNAi) WBPaper00041478
- col-10: (RNAi) WBPaper00041478
- lec-5: (RNAi) WBPaper00041478
- C49C8.3: (RNAi) WBPaper00041478
- morc-1: (RNAi) WBPaper00041478
- mir-356.2: (RNAi) WBPaper00041478
- rpc-2: (RNAi) WBPaper00041478
- F35H10.12: (RNAi) WBPaper00041478
- polh-1: (RNAi) WBPaper00041478
- Y57A10C.10: (RNAi) WBPaper00041478
- T02G5.15: (RNAi) WBPaper00041478
- C03G6.17: (RNAi) WBPaper00041478
- F18A1.1: (RNAi) WBPaper00041478
- srw-144: (RNAi) WBPaper00041478
- F22E5.1: (RNAi) WBPaper00041478
- rrsr-1: (RNAi) WBPaper00041478
- F21D5.5: (RNAi) WBPaper00041478
- gpa-2: (RNAi) WBPaper00041478
- sup-37: (RNAi) WBPaper00041478
- srj-37: (RNAi) WBPaper00041478
- pzf-1: (RNAi) WBPaper00041478
- str-196: (RNAi) WBPaper00041478
- lin-29: (RNAi) WBPaper00041478
- F54D1.6: (RNAi) WBPaper00041478
- C50E3.7: (RNAi) WBPaper00041478
- W07G1.1: (RNAi) WBPaper00041478
- hex-2: (RNAi) WBPaper00041478
- B0554.5: (RNAi) WBPaper00041478
- Y27F2A.6 (Alpha-2,3-sialyltransferase): (RNAi) WBPaper00041478
- srz-13: (RNAi) WBPaper00041478
- gst-6: (RNAi) WBPaper00041478
- F22E5.12: (RNAi) WBPaper00041478
- acbp-6: (RNAi) WBPaper00041478
- his-54: (RNAi) WBPaper00041478
- nhx-6 (Sodium/hydrogen exchanger): (RNAi) WBPaper00041478
- C25A1.1: (RNAi) WBPaper00041478
- fbxa-67: (RNAi) WBPaper00041478
- srz-14: (RNAi) WBPaper00041478
- C09F9.2: (RNAi) WBPaper00041478
- thoc-5: (RNAi) WBPaper00041478
- spp-20 (Saposin B-type domain-containing protein): (RNAi) WBPaper00041478
- rde-11: (RNAi) WBPaper00041478
- msp-45: (RNAi) WBPaper00041478
- msp-31 (Major sperm protein 19/31/40/45/50/51/53/59/61/65/81/113/142): (RNAi) WBPaper00041478
- hsp-16.1: (RNAi) WBPaper00041478
- F36G9.15: (RNAi) WBPaper00041478
- sre-37: (RNAi) WBPaper00041478
- F48G7.12: (RNAi) WBPaper00041478
- dod-19: (RNAi) WBPaper00041478
- lgc-27: (RNAi) WBPaper00041478
- cox-5B: (RNAi) WBPaper00041478
- srg-16 (Serpentine receptor class gamma-16): (RNAi) WBPaper00041478
- F38E1.10: (RNAi) WBPaper00041478
- gsnl-1: (RNAi) WBPaper00041478
- nhr-251: (RNAi) WBPaper00041478
- ltd-1 (Lim and transglutaminase domain protein ltd-1): (RNAi) WBPaper00041478
- gcy-8: (RNAi) WBPaper00041478
- msp-33: (RNAi) WBPaper00041478
- nhr-88: (RNAi) WBPaper00041478
- Y48B6A.5: (RNAi) WBPaper00041478
- Y116A8B.1: (RNAi) WBPaper00041478
- sru-21: (RNAi) WBPaper00041478
- K07G6.1: (RNAi) WBPaper00041478
- F21A3.11: (RNAi) WBPaper00041478
- acr-16: (RNAi) WBPaper00041478
- rfc-3: (RNAi) WBPaper00041478
- Y37E11B.1: (RNAi) WBPaper00041478
- srz-6: (RNAi) WBPaper00041478
- F35G12.12 (26S proteasome non-ATPase regulatory subunit 5): (RNAi) WBPaper00041478
- tomm-7 (Mitochondrial import receptor subunit TOM7 homolog): (RNAi) WBPaper00041478
- cdr-1: (RNAi) WBPaper00041478
- camt-1 (Calmodulin-binding transcription activator homolog 1): (RNAi) WBPaper00041478
- gtnt-5 (Glycosyltransferase family 92 protein): (RNAi) WBPaper00041478
- cyn-11: (RNAi) WBPaper00041478
- H14N18.4: (RNAi) WBPaper00041478
- T27E4.22: (RNAi) WBPaper00041478
- iars-2: (RNAi) WBPaper00041478
- srm-2: (RNAi) WBPaper00041478
- F16C3.1: (RNAi) WBPaper00041478
- F49B2.3: (RNAi) WBPaper00041478
- txbp-3: (RNAi) WBPaper00041478
- F41D3.6: (RNAi) WBPaper00041478
- K10H10.12: (RNAi) WBPaper00041478
- H41C03.3: (RNAi) WBPaper00041478
- oac-23 (Acyl_transf_3 domain-containing protein): (RNAi) WBPaper00041478
- K06A4.2: (RNAi) WBPaper00041478
- cyp-13A6: (RNAi) WBPaper00041478
- nhr-249: (RNAi) WBPaper00041478
- ZK1240.6: (RNAi) WBPaper00041478
- srx-34: (RNAi) WBPaper00041478
- linc-61: (RNAi) WBPaper00041478
- T06D8.9: (RNAi) WBPaper00041478
- let-767: (RNAi) WBPaper00041478
- E04F6.9: (RNAi) WBPaper00041478
- F43C1.5: (RNAi) WBPaper00041478
- rbg-3: (RNAi) WBPaper00041478
- his-39: (RNAi) WBPaper00041478
- vab-19: (RNAi) WBPaper00041478
- K04A8.1: (RNAi) WBPaper00041478
- nhr-140: (RNAi) WBPaper00041478
- Y54E2A.7: (RNAi) WBPaper00041478
- mks-5: (RNAi) WBPaper00041478
- R05H10.1: (RNAi) WBPaper00041478
- gst-32: (RNAi) WBPaper00041478
- fbxc-28: (RNAi) WBPaper00041478
- ZC434.9: (RNAi) WBPaper00041478
- tmd-2: (RNAi) WBPaper00041478
- thum-3: (RNAi) WBPaper00041478
- F35H10.5: (RNAi) WBPaper00041478
- F56A4.2: (RNAi) WBPaper00041478
- W03D2.9: (RNAi) WBPaper00041478
- mttu-1: (RNAi) WBPaper00041478
- srw-108: (RNAi) WBPaper00041478
- srpa-68: (RNAi) WBPaper00041478
- F31D5.2: (RNAi) WBPaper00041478
- B0281.1: (RNAi) WBPaper00041478
- B0207.6: (RNAi) WBPaper00041478
- cest-35.1 (Carboxylic ester hydrolase): (RNAi) WBPaper00041478
- cbd-1: (RNAi) WBPaper00041478
- srh-186: (RNAi) WBPaper00041478
- W01A11.1 (Epoxide hydrolase;Microsomal epoxide hydrolase): (RNAi) WBPaper00041478
- Y106G6E.1: (RNAi) WBPaper00041478
- bbs-2: (RNAi) WBPaper00041478
- lido-15: (RNAi) WBPaper00041478
- mpk-1: (RNAi) WBPaper00041478
- C09G4.4: (RNAi) WBPaper00041478
- his-22: (RNAi) WBPaper00041478
- ssp-34 (Sperm-specific class P protein 34): (RNAi) WBPaper00041478
- T05A7.3 (CUB domain-containing protein): (RNAi) WBPaper00041478
- rbx-1: (RNAi) WBPaper00041478
- F10G8.8: (RNAi) WBPaper00041478
- cuc-1: (RNAi) WBPaper00041478
- T06C12.12: (RNAi) WBPaper00041478
- tps-2 (Alpha,alpha-trehalose-phosphate synthase;Trehalose-6-phosphate phosphatase C-terminal domain-containing protein): (RNAi) WBPaper00041478
- F53C3.6: (RNAi) WBPaper00041478
- F18A1.7: (RNAi) WBPaper00041478
- spp-27: (RNAi) WBPaper00041478
- col-20: (RNAi) WBPaper00041478
- rac-2: (RNAi) WBPaper00041478
- srw-7: (RNAi) WBPaper00041478
- C16C10.8: (RNAi) WBPaper00041478
- gfl-1: (RNAi) WBPaper00041478
- egl-9 (Hypoxia-inducible factor prolyl hydroxylase): (RNAi) WBPaper00041478
- msp-32: (RNAi) WBPaper00041478
- F17E9.15: (RNAi) WBPaper00041478
- rps-27A: (RNAi) WBPaper00041478
- sru-42: (RNAi) WBPaper00041478
- ZK938.1: (RNAi) WBPaper00041478
- his-18: (RNAi) WBPaper00041478
- msp-40: (RNAi) WBPaper00041478
- C01G6.2: (RNAi) WBPaper00041478
- E02H9.1: (RNAi) WBPaper00041478
- F54D1.1: (RNAi) WBPaper00041478
- R02D5.6: (RNAi) WBPaper00041478
- his-7: (RNAi) WBPaper00041478
- ddl-3: (RNAi) WBPaper00041478
- uev-2 (UBC core domain-containing protein): (RNAi) WBPaper00041478
- mac-1 (Protein mac-1): (RNAi) WBPaper00041478
- atgp-2 (Glycosyl hydrolase family 13 catalytic domain-containing protein): (RNAi) WBPaper00041478
- W03H9.2: (RNAi) WBPaper00041478
- F40G12.13: (RNAi) WBPaper00041478
- F40F8.4 (Fatty-acid and retinol-binding protein 1): (RNAi) WBPaper00041478
- nhr-98: (RNAi) WBPaper00041478
- map-2: (RNAi) WBPaper00041478
- mlt-7: (RNAi) WBPaper00041478
- mdf-1: (RNAi) WBPaper00041478
- spig-16: (RNAi) WBPaper00041478
- glc-1 (Glutamate-gated chloride channel alpha): (RNAi) WBPaper00041478
- K10H10.6: (RNAi) WBPaper00041478
- ZC196.9 (G-protein coupled receptors family 1 profile domain-containing protein;G_PROTEIN_RECEP_F1_2 domain-containing protein): (RNAi) WBPaper00041478
- clec-209: (RNAi) WBPaper00041478
- idpb-4: (RNAi) WBPaper00041478
- sri-36: (RNAi) WBPaper00041478
- Y39G8B.2: (RNAi) WBPaper00041478
- C50H2.4: (RNAi) WBPaper00041478
- gtap-1: (RNAi) WBPaper00041478
- srv-34: (RNAi) WBPaper00041478
- ctl-2: (allele) WBPaper00041478; (RNAi) WBPaper00041478
- T13C2.2: (RNAi) WBPaper00041478
- F47D12.6: (RNAi) WBPaper00041478
- ucp-4: (RNAi) WBPaper00041478
- R105.5: (RNAi) WBPaper00041478
- F22E5.23: (RNAi) WBPaper00041478
- F25G6.1: (RNAi) WBPaper00041478
- col-142: (RNAi) WBPaper00041478
- F33H12.7: (RNAi) WBPaper00041478
- srd-58: (RNAi) WBPaper00041478
- R10E4.7: (RNAi) WBPaper00041478
- fbxa-18 (F-box domain-containing protein): (RNAi) WBPaper00041478
- pqn-35: (RNAi) WBPaper00041478
- ZC196.5: (RNAi) WBPaper00041478
- linc-109: (RNAi) WBPaper00041478
- M110.13: (RNAi) WBPaper00041478
- F21C10.3: (RNAi) WBPaper00041478
- H23L24.1: (RNAi) WBPaper00041478
- cyn-9: (RNAi) WBPaper00041478
- rps-3A: (RNAi) WBPaper00041478
- cah-1: (RNAi) WBPaper00041478
- glct-6: (RNAi) WBPaper00041478
- F42A6.1 (G_PROTEIN_RECEP_F1_2 domain-containing protein): (RNAi) WBPaper00041478
- ZK1248.11: (RNAi) WBPaper00041478
- his-28: (RNAi) WBPaper00041478
- F54D12.2: (RNAi) WBPaper00041478
- nhr-147: (RNAi) WBPaper00041478
- emb-4: (RNAi) WBPaper00041478
- F58B3.6: (RNAi) WBPaper00041478
- hsp-16.11: (RNAi) WBPaper00041478
- bbs-8: (RNAi) WBPaper00041478
- D1022.5: (RNAi) WBPaper00041478
- F01D5.2: (RNAi) WBPaper00041478
- gtnt-16: (RNAi) WBPaper00041478
- tbc-17: (RNAi) WBPaper00041478
- clpf-1: (RNAi) WBPaper00041478
- F58E6.8: (RNAi) WBPaper00041478
- F17E9.4: (RNAi) WBPaper00041478
- cpna-5: (RNAi) WBPaper00041478
- his-3: (RNAi) WBPaper00041478
- str-264: (RNAi) WBPaper00041478
- Y110A2AL.4: (RNAi) WBPaper00041478
- sre-48 (Serpentine Receptor, class E (Epsilon)): (RNAi) WBPaper00041478
- F13E9.13: (RNAi) WBPaper00041478
- str-140: (RNAi) WBPaper00041478
- col-144: (RNAi) WBPaper00041478
- nhr-38: (RNAi) WBPaper00041478
- his-53: (RNAi) WBPaper00041478
- F30F8.10: (RNAi) WBPaper00041478
- unc-8: (RNAi) WBPaper00041478
- B0001.7: (RNAi) WBPaper00041478
- nhr-123: (RNAi) WBPaper00041478
- mapk-15: (RNAi) WBPaper00041478
- T15B7.1: (RNAi) WBPaper00041478
- cyp-25A1 (Cytochrome P450): (RNAi) WBPaper00041478
- lir-3: (RNAi) WBPaper00041478
- twk-10 (Potassium channel domain-containing protein): (RNAi) WBPaper00041478
- his-19: (RNAi) WBPaper00041478
- mat-3: (RNAi) WBPaper00041478
- F21D5.4: (RNAi) WBPaper00041478
- srd-59: (RNAi) WBPaper00041478

Identifier: WBPhenotype:0002277
Parent terms: is a dauer lifespan variant
